JPH2
Homo sapiens, miEAA, miRTarBase mature

microRNAs (51):
- hsa-miR-5691
- hsa-miR-500b-3p
- hsa-miR-4771
- hsa-miR-3166
- hsa-miR-4430
- hsa-miR-8485
- hsa-miR-3194-3p
- hsa-miR-4309
- hsa-miR-488-5p
- hsa-miR-5693
- hsa-miR-1289
- hsa-miR-5698
- hsa-miR-8057
- hsa-miR-6514-5p
- hsa-miR-1273h-3p
- hsa-miR-8082
- hsa-miR-6773-3p
- hsa-miR-3941
- hsa-miR-3135b
- hsa-miR-4534
- hsa-miR-520a-5p
- hsa-miR-4294
- hsa-miR-1184
- hsa-miR-3158-5p
- hsa-miR-6513-3p
- hsa-miR-8079
- hsa-miR-6730-3p
- hsa-miR-6499-3p
- hsa-miR-504-3p
- hsa-miR-3180-5p
- hsa-miR-6791-3p
- hsa-miR-603
- hsa-miR-6879-3p
- hsa-miR-1245a
- hsa-miR-6747-3p
- hsa-miR-640
- hsa-miR-3652
- hsa-miR-525-5p
- hsa-miR-24-3p
- hsa-miR-122-5p
- hsa-miR-1205
- hsa-miR-143-5p
- hsa-miR-329-3p
- hsa-miR-6805-3p
- hsa-miR-5193
- hsa-miR-17-3p
- hsa-miR-4284
- hsa-miR-4789-3p
- hsa-miR-6829-3p
- hsa-miR-3198
- hsa-miR-362-3p
